3',5'-nucleotide bisphosphate phosphatase activity
Gallus gallus, Gene Ontology annotations

Catalysis of the reaction: 3',5'-nucleoside bisphosphate + H20 = 5'-nucleoside monophosphate + phosphate.

Identifier: GO:0097657
Parent terms: is a phosphatase activity
Aspect: molecular function
Evidence codes: IEA electronic annotation

Genes annotated directly (1):
- IMPAD1 (inositol monophosphatase domain containing 1): enables, IEA
